Organism: Homo sapiens
Source: miEAA, GO Annotations indirect mature

microRNAs (14):
hsa-let-7e-5p, hsa-miR-107, hsa-miR-10b-5p, hsa-miR-193a-3p, hsa-miR-193b-3p, hsa-miR-19a-3p, hsa-miR-19b-3p, hsa-miR-20a-3p, hsa-miR-27a-3p, hsa-miR-27b-3p, hsa-miR-370-3p, hsa-miR-374a-5p, hsa-miR-514a-5p, hsa-miR-9-5p

microRNA set: Schwann cell development (GO:0014044)
